Disease: Autosomal recessive spastic paraplegia type 5A
Species: Homo sapiens
Database: Orphanet rare diseases and associated genes
Description: Autosomal recessive spastic paraplegia type 5A is a form of hereditary spastic paraplegia characterized by either a pure phenotype of slowly progressive spastic paraplegia of the lower extremities with bladder dysfunction and pes cavus or a complex presentation with additional manifestations including cerebellar signs, nystagmus, distal or generalized muscle atrophy and cognitive impairment. Age of onset is highly variable, ranging from early childhood to adulthood. White matter hyperintensity and cerebellar and spinal cord atrophy may be noted, on brain magnetic resonance imaging, in some patients.
Identifier: ORPHA:100986
Parent terms: is a Pure or complex autosomal recessive spastic paraplegia

Associated genes (1):
- CYP7B1 (cytochrome P450 family 7 subfamily B member 1): disease-causing germline mutation(s)
